GO term: entrainment of circadian clock by photoperiod
Species: Canis lupus familiaris
Database: Gene Ontology annotations
Description: The synchronization of a circadian rhythm to photoperiod, the intermittent cycle of light (day) and dark (night).
Identifier: GO:0043153
Synonyms: photoentrainment of circadian clock
Parent terms: is a photoperiodism; is a entrainment of circadian clock
Aspect: biological process
Evidence codes: IBA biological aspect of ancestor; IEA electronic annotation; ISS sequence or structural similarity

Genes annotated directly (3):
- PDE6B (phosphodiesterase 6B): involved in, IEA; ISS
- PPP1CA (protein phosphatase 1 catalytic subunit alpha): involved in, IEA; ISS
- TP53 (tumor protein p53): involved in, ISS

Genes annotated directly: involved in, IEA (7):
- OPN5 (opsin 5)
- ATOH7 (atonal bHLH transcription factor 7)
- BHLHE40 (basic helix-loop-helix family member e40)
- RBM4B (RNA binding motif protein 4B)
- SIK1 (salt inducible kinase 1)
- CRTC1 (CREB regulated transcription coactivator 1)
- ID2 (inhibitor of DNA binding 2)

Genes annotated directly: involved in, IBA; IEA (6):
CRY1, CRY2, FBXL3, PER1, PER2, PER3
